Organism: Mus musculus
Source: Alliance of Genome Resources curated wild-type expression
Aspect: anatomical structure

Genes expressed here (6):
- Acta2 (actin alpha 2, smooth muscle, aorta): (TS25, immunohistochemistry) PMID:21948713
- Pecam1 (platelet/endothelial cell adhesion molecule 1): (TS22, immunohistochemistry) PMID:20713964
- Glmn (glomulin, FKBP associated protein): (TS24, RNA in situ) PMID:15053987; (TS22, RNA in situ) PMID:15053987
- Bmx (BMX non-receptor tyrosine kinase): (TS20, RNA in situ) PMID:9323053
- Vegfb (vascular endothelial growth factor B): (TS20, immunohistochemistry) PMID:10340753; (TS23, immunohistochemistry) PMID:10340753; 1 more
- Myh11 (myosin, heavy polypeptide 11, smooth muscle): (TS25, immunohistochemistry) PMID:8620598

Structure: subclavian artery
Identifier: EMAPA:17617
Parent terms: is a artery
Child terms with annotated genes: right subclavian artery (1)
